Organism: Homo sapiens
Source: Enrichr library GeDiPNet 2023
Set type: genes associated with a disease
Resource: http://gedipnet.bicnirrh.res.in/

Genes (149):
- ALX1 (ALX homeobox 1)
- ALX3 (ALX homeobox 3)
- ARHGAP31 (Rho GTPase activating protein 31)
- ARID1B (AT-rich interaction domain 1B)
- ARVCF (ARVCF delta catenin family member)
- ATXN2 (ataxin 2)
- BAZ1B (bromodomain adjacent to zinc finger domain 1B)
- BRAF (B-Raf proto-oncogene, serine/threonine kinase)
- BRCA1 (BRCA1 DNA repair associated)
- BRCA2 (BRCA2 DNA repair associated)
- BRIP1 (BRCA1 interacting DNA helicase 1)
- CCDC22 (CCC complex scaffolding subunit CCDC22)
- CDON (cell adhesion associated, oncogene regulated)
- CERS1 (ceramide synthase 1)
- CHD4 (chromodomain helicase DNA binding protein 4)
- CHD7 (chromodomain helicase DNA binding protein 7)
- CHRM3 (cholinergic receptor muscarinic 3)
- CITED2 (Cbp/p300 interacting transactivator with ED-rich tail 2)
- CLIP2 (CAP-Gly domain containing linker protein 2)
- COL2A1 (collagen type II alpha 1 chain)
- COMT (catechol-O-methyltransferase)
- CRELD1 (CRELD disulfide isomerase 1)
- CRIPTO (cripto, EGF-CFC family member)
- CXCR4 (C-X-C motif chemokine receptor 4)
- DACT1 (dishevelled binding antagonist of beta catenin 1)
- DDX59 (DEAD-box helicase 59)
- DISP1 (dispatched RND transporter family member 1)
- DLL1 (delta like canonical Notch ligand 1)
- DLL4 (delta like canonical Notch ligand 4)
- DOCK6 (dedicator of cytokinesis 6)
- EHMT1 (euchromatic histone lysine methyltransferase 1)
- ELN (elastin)
- EOGT (EGF domain specific O-linked N-acetylglucosamine transferase)
- EPHB4 (EPH receptor B4)
- ERCC4 (ERCC excision repair 4, endonuclease catalytic subunit)
- FANCA (FA complementation group A)
- FANCB (FA complementation group B)
- FANCC (FA complementation group C)
- FANCD2 (FA complementation group D2)
- FANCE (FA complementation group E)
- FANCF (FA complementation group F)
- FANCG (FA complementation group G)
- FANCI (FA complementation group I)
- FANCL (FA complementation group L)
- FANCM (FA complementation group M)
- FGF8 (fibroblast growth factor 8)
- FGFR1 (fibroblast growth factor receptor 1)
- FIG4 (FIG4 phosphoinositide 5-phosphatase)
- FLT4 (fms related receptor tyrosine kinase 4)
- FN1 (fibronectin 1)
- FOXC1 (forkhead box C1)
- FOXC2 (forkhead box C2)
- FOXF1 (forkhead box F1)
- FOXH1 (forkhead box H1)
- GABRD (gamma-aminobutyric acid type A receptor subunit delta)
- GAS1 (growth arrest specific 1)
- GATA4 (GATA binding protein 4)
- GATA5 (GATA binding protein 5)
- GATA6 (GATA binding protein 6)
- GDF1 (growth differentiation factor 1)
- GJA5 (gap junction protein alpha 5)
- GLI2 (GLI family zinc finger 2)
- GP1BB (glycoprotein Ib platelet subunit beta)
- GPC5 (glypican 5)
- GTF2I (general transcription factor IIi)
- GTF2IRD1 (GTF2I repeat domain containing 1)
- HAND2 (heart and neural crest derivatives expressed 2)
- HDAC8 (histone deacetylase 8)
- HECTD4 (HECT domain E3 ubiquitin protein ligase 4)
- HIBCH (3-hydroxyisobutyryl-CoA hydrolase)
- HIRA (histone cell cycle regulator)
- INTU (inturned planar cell polarity protein)
- JAG1 (jagged canonical Notch ligand 1)
- JMJD1C (jumonji domain containing 1C)
- KCNAB2 (potassium voltage-gated channel subfamily A regulatory beta subunit 2)
- LIMK1 (LIM domain kinase 1)
- LINC02676 (long independently transcribed non-coding RNA 2676)
- MAD2L2 (mitotic arrest deficient 2 like 2)
- MKKS (MKKS centrosomal shuttling protein)
- MT-CO1 (mitochondrially encoded cytochrome c oxidase I)
- MT-CO2 (mitochondrially encoded cytochrome c oxidase II)
- MT-CO3 (mitochondrially encoded cytochrome c oxidase III)
- MYRF (myelin regulatory factor)
- NAA25 (N-alpha-acetyltransferase 25, NatB auxiliary subunit)
- NID1 (nidogen 1)
- NIPBL (NIPBL cohesin loading factor)
- NKX2-5 (NK2 homeobox 5)
- NKX2-6 (NK2 homeobox 6)
- NODAL (nodal growth differentiation factor)
- NOTCH1 (notch receptor 1)
- NOTCH2 (notch receptor 2)
- NR2F2 (nuclear receptor subfamily 2 group F member 2)
- NRP1 (neuropilin 1)
- NXN (nucleoredoxin)
- PAH (phenylalanine hydroxylase)
- PALB2 (partner and localizer of BRCA2)
- PIGL (phosphatidylinositol glycan anchor biosynthesis class L)
- PIGN (phosphatidylinositol glycan anchor biosynthesis class N)
- PQBP1 (polyglutamine binding protein 1)
- PRDM16 (PR/SET domain 16)
- PTCH1 (patched 1)
- PTPN11 (protein tyrosine phosphatase non-receptor type 11)
- RAB23 (RAB23, member RAS oncogene family)
- RAD51 (RAD51 recombinase)
- RAD51C (RAD51 paralog C)
- RBM10 (RNA binding motif protein 10)
- RBM8A (RNA binding motif protein 8A)
- RBPJ (recombination signal binding protein for immunoglobulin kappa J region)
- RERE (arginine-glutamic acid dipeptide repeats)
- RET (ret proto-oncogene)
- RFC2 (replication factor C subunit 2)
- RFWD3 (ring finger and WD repeat domain 3)
- RNU4ATAC (RNA, U4atac small nuclear)
- ROR2 (ROR family WNT receptor 2)
- RPH3A (rabphilin 3A)
- RPL5 (ribosomal protein L5)
- RREB1 (ras responsive element binding protein 1)
- SALL1 (spalt like transcription factor 1)
- SALL4 (spalt like transcription factor 4)
- SEC24C (SEC24 homolog C, COPII component)
- SEMA3E (semaphorin 3E)
- SF3B4 (splicing factor 3b subunit 4)
- SH2B3 (SH2B adaptor protein 3)
- SHH (sonic hedgehog signaling molecule)
- SIX3 (SIX homeobox 3)
- SKI (SKI proto-oncogene)
- SKIC2 (SKI2 subunit of superkiller complex)
- SKIC3 (SKI3 subunit of superkiller complex)
- SLC35A2 (solute carrier family 35 member A2)
- SLX4 (SLX4 structure-specific endonuclease subunit)
- SPECC1L (sperm antigen with calponin homology and coiled-coil domains 1 like)
- STRA6 (signaling receptor and transporter of retinol STRA6)
- SUFU (SUFU negative regulator of hedgehog signaling)
- TAB2 (TGF-beta activated kinase 1 (MAP3K7) binding protein 2)
- TBL2 (transducin beta like 2)
- TBX1 (T-box transcription factor 1)
- TGIF1 (TGFB induced factor homeobox 1)
- TMEM94 (transmembrane protein 94)
- TPM1 (tropomyosin 1)
- UBE2A (ubiquitin conjugating enzyme E2 A)
- UBE2T (ubiquitin conjugating enzyme E2 T)
- UFD1 (ubiquitin recognition factor in ER associated degradation 1)
- VAC14 (VAC14 component of PIKFYVE complex)
- WASHC5 (WASH complex subunit 5)
- WT1 (WT1 transcription factor)
- XRCC2 (X-ray repair cross complementing 2)
- ZFPM2 (zinc finger protein, FOG family member 2)
- ZFPM2-AS1 (ZFPM2 antisense RNA 1)
- ZIC2 (Zic family zinc finger 2)

Gene set: Tetralogy Of Fallot
